GO term: nuclease activity
Species: Dictyostelium discoideum
Database: Gene Ontology annotations
Description: Catalysis of the cleavage of ester linkages within nucleic acids.
Identifier: GO:0004518
Parent terms: is a catalytic activity, acting on a nucleic acid
Child terms with annotated genes: endonuclease activity (125); exonuclease activity (50); DNA nuclease activity (55); RNA nuclease activity (85)
Aspect: molecular function
Evidence codes: IEA electronic annotation; ISS sequence or structural similarity

Genes annotated directly (1):
- ddx1 (DEAD/DEAH box helicase): enables, ISS

Genes annotated directly: enables, IEA (31):
DDB_G0284829, DDB_G0267306, DDB_G0280521, DDB_G0294290, DDB_G0292352, DDB_G0283133, DDB_G0281535, DDB_G0282355, DDB_G0286503, DDB_G0270954, DDB_G0270824, DDB_G0271422, repG, mtmr15, DDB_G0294220, polA, DDB_G0279967, xrn2, DDB_G0274645, apeA, exo1, DDB_G0292954, DDB_G0290955, DDB_G0294236, DDB_G0267356,
DDB_G0267362, DDB_G0276645, DDB_G0268958, DDB_G0271130, DDB_G0292272, DDB_G0282083

Further genes annotated to more specific terms (136):
- DDB_G0272997 (hypothetical protein)
- exdl2A (3'-5' exonuclease domain-containing protein)
- DDB_G0281695 (hypothetical protein)
- DDB_G0284139 (hypothetical protein)
- DDB_G0289215 (hypothetical protein)
- DDB_G0293864 (hypothetical protein)
- DDB_G0293614 (hypothetical protein)
- rad1 (checkpoint clamp complex protein)
- DDB_G0288027 (hypothetical protein)
- drnA-2 (dicer-like protein)
- pop1 (RNase MRP protein subunit)
- irlB-2 (IRE family protein kinase)
- DDB_G0276713 (hypothetical protein)
- DDB_G0270642 (hypothetical protein)
- irlD (IRE family protein kinase)
- DDB_G0293866 (hypothetical protein)
- aI3
- mlh1 (MutL DNA mismatch repair protein)
- DDB_G0284507 (hypothetical protein)
- ogg1 (8-oxoguanine DNA-glycosylase)
- DDB_G0270850 (hypothetical protein)
- abcH3 (metallophosphoesterase domain-containing protein)
- xrn1 (5'-3' exoribonuclease)
- DDB_G0289921 (hypothetical protein)
- drnA-1 (dicer-like protein)
- ints11 (RNA-metabolising metallo-beta-lactamase domain-containing protein)
- ddiA (ribonuclease T2)
- DDB_G0285435 (hypothetical protein)
- agnC (argonaut-like protein)
- DDB_G0284175 (hypothetical protein)
- exosc10 (3'-5' exonuclease)
- DDB_G0284387 (hypothetical protein)
- mre11 (3'-5' exonuclease)
- drpp40 (RNase MRP protein subunit)
- DDB_G0273777 (hypothetical protein)
- DDB_G0277337 (beta-lactamase family protein)
- ercc1 (DNA excision repair protein 1)
- DDB_G0287551 (hypothetical protein)
- pms1 (MutL DNA mismatch repair protein)
- DDB_G0284837 (hypothetical protein)
- DDB_G0288779 (hypothetical protein)
- DDB_G0274901 (hypothetical protein)
- DDB_G0291496 (hypothetical protein)
- ai2b
- DDB_G0282387 (3'-5' exonuclease domain-containing protein)
- irlF-1 (IRE family protein kinase)
- irlC (IRE family protein kinase)
- DDB_G0295789 (hypothetical protein)
- drpp30 (RNase MRP protein subunit)
- DDB_G0282855 (hypothetical protein)
- DDB_G0287447 (DNA polymerase III, epsilon subunit)
- DDB_G0284227 (hypothetical protein)
- apnA (apurinic/apyrimidinic endonuclease)
- DDB_G0269044 (hypothetical protein)
- DDB_G0291033 (hypothetical protein)
- rcl1 (RNA 3'-terminal phosphate cyclase family protein)
- rexo2-1 (RNA exonuclease 2)
- DDB_G0269988 (hypothetical protein)
- ireA (IRE family protein kinase)
- pop5 (RNase MRP protein subunit)
- snd1 (Staphylococcus nuclease domain-containing protein)
- irlB-1 (IRE family protein kinase)
- DDB_G0290837 (hypothetical protein)
- DG1080 (CHR group protein)
- polB (DNA polymerase X family protein)
- DDB_G0273343 (hypothetical protein)
- DDB_G0285269 (CAF1 family protein)
- DDB_G0276531 (hypothetical protein)
- DDB_G0274351 (5'-3' exonuclease domain-containing protein)
- DDB_G0269710 (hypothetical protein)
- DDB_G0295749 (deoxyribonuclease II family protein)
- DDB_G0286697 (hypothetical protein)
- rad50 (DNA recombination/repair protein)
- DDB_G0274965 (CHR group protein)
- DDB_G0275469 (hypothetical protein)
- rexo1 (RNA exonuclease 1)
- agnD (argonaut-like protein)
- DDB_G0289407 (deoxyribonuclease II family protein)
- DDB_G0288469 (hypothetical protein)
- cpsf3 (DNA repair metallo-beta-lactamase domain-containing protein)
- mus81 (crossover junction endonuclease)
- rnaseh2a (RNase H2 subunit A)
- DDB_G0272176 (las1-like protein)
- DDB_G0275089 (hypothetical protein)
- DDB_G0270958 (hypothetical protein)
- pop4 (RNase MRP protein subunit)
- exdl2B (3'-5' exonuclease domain-containing protein)
- DDB_G0280259 (hypothetical protein)
- DDB_G0295845 (ribonuclease T2)
- DDB_G0281151 (5'3'-exonuclease N- and I-domain-containing protein)
- DDB_G0285991 (hypothetical protein)
- irlF-2 (IRE family protein kinase)
- agnE (argonaut-like protein)
- DDB_G0274777 (DEAD/DEAH box helicase domain-containing protein)
- recA (DNA recombination protein)
- DDB_G0267616 (hypothetical protein)
- DDB_G0273165 (endonuclease V)
- DDB_G0287135 (hypothetical protein)
- DDB_G0277705 (hypothetical protein)
- DDB_G0268232 (small MutS related family protein)
- DDB_G0283189 (hypothetical protein)
- DDB_G0287979 (hypothetical protein)
- rexo4 (RNA exonuclease 4)
- rexo2-2 (RNA exonuclease 2)
- DDB_G0284015 (BRCT domain-containing protein)
- dclre1 (DNA repair metallo-beta-lactamase domain-containing protein)
- DDB_G0292932 (hypothetical protein)
- irlA (IRE family protein kinase)
- DDB_G0278757 (hypothetical protein)
- ercc4 (DNA excision repair protein 4)
- agnB (argonaut-like protein)
- DDB_G0276633 (hypothetical protein)
- apnB (hypothetical protein)
- DDB_G0270070 (phospholipase D)
- polD1 (DNA polymerase delta catalytic subunit)
- DDB_G0268186 (hypothetical protein)
- DDB_G0269426 (hypothetical protein)
- ai4
- drpp20 (RNase MRP protein subunit)
- DDB_G0279821 (hypothetical protein)
- DDB_G0284217 (CAF1 family protein)
- DDB_G0270644 (hypothetical protein)
- DDB_G0290623 (hypothetical protein)
- ai2a
- irlE (IRE family protein kinase)
- drnB (dicer-like protein)
- agnA (argonaut-like protein)
- DDB_G0289221 (deoxyribonuclease II family protein)
- DDB_G0273907 (endonuclease V)
- DDB_G0272748 (hypothetical protein)
- pan2 (WD40-like domain-containing protein)
- eriA (RNA exonuclease)
- DDB_G0285657 (hypothetical protein)
- DDB_G0282531 (tatD-related DNAse)
- DDB_G0267596 (hypothetical protein)
- dnase2 (deoxyribonuclease II)
